# Ependymoma

Organism: Homo sapiens
Source: Harmonizome dataset DisGeNET Gene-Disease Associations
Set type: disease
Association: gene-disease associations curated from genetic association studies
Measurement: genetic association by data aggregation from genome-wide association and other genetic association studies

The presence of an ependymoma of the central nervous system. (Human Phenotype Ontology, HP_0002888)

Genes (224):
ABCB1, ABCC1, ABCC8, ABCG2, AKR1A1, ALK, ANXA1, APC, AQP1, ARHGAP24, ARMC9, ASAH1, ATRX, AZIN2, BCL7C, BDNF, BEX1, BRAF, CACNG5, CALCA, CALCR, CALR, CAPS, CASP8, CAV1,
CBY1, CCND1, CCR7, CD151, CD274, CD34, CD38, CD44, CD99, CDK6, CDKN2A, CDKN2B, CFAP276, CHI3L1, CLDN5, CRHR1, CTNNB1, CXCL8, DAPK1, DAXX, DCX, DICER1, DNAJC15, DRD1, DRD2,
EBI3, EGFR, EPB41, EPB41L3, EPHB2, EPO, ERBB2, ERCC1, ESX1, ETFA, EZH2, EZHIP, FBXW7, FCGR1A, FGFR1, FGFR3, FHIT, FLT1, FOXJ1, GADL1, GATD3, GDNF, GFAP, GH1, GLS2,
GNAO1, HES1, HES4, HEY2, HIC1, HOXA9, HOXB13, HTR1B, IDH1, IDH2, IFNG, IGF2, IGFBP2, IGFBP3, IGFBP5, IL18R1, IL1R1, IL6, IPO7, JAG1, JAG2, JAK2, KDR, KIF4A, KIT,
KRT75, L1CAM, LAMA2, LINC02210-CRHR1, LOC102724023, LOC102724428, LRIG3, LRP1, MAMLD1, MAP2, MDM2, MDM4, MECOM, MEN1, MET, MGMT, MIB1, MKI67, MLH1, MME, MSH2, MSH3, MSH6, MUC1, MVP,
MXD4, MYCN, NELL2, NES, NF1, NF2, NFIC, NFKB1, NGF, NHERF1, NOTCH1, NUCLEOLIN, OLIG2, OTX2, PAX5, PAX6, PCNA, PDGFRA, PDGFRB, PIK3CA, PIK3CB, PIK3CD, PIK3CG, PLG, PMS2,
PROM1, PSCA, PTEN, PTGS2, PTPRA, PTPRS, RAB3A, RAC2, RAD51, RARB, RASSF1, RBL2, RELA, RFX3, RPSA, RRM1, RTBDN, RUNX1, S100A1, S100A12, S100A2, S100A4, S100A6, S100B, S1PR3,
SETBP1, SHC3, SHH, SIK1, SLC6A8, SMARCB1, SMN1, SMN2, SNCA, SNCG, SOX10, SOX11, SOX4, SOX9, SPINK1, SST, STAT3, STC1, STMN1, SYP, SYT1, TDG, TERT, TET2, THBS1,
TIMP3, TNC, TNFRSF10C, TNFSF10, TP53, TP53INP1, TP73, TPR, TSC1, TSC2, TSPAN4, TTR, TUBB3, TWIST1, UBE2N, VEGFA, VEGFB, YAP1, ZEB1, ZFHX4, ZFTA, ZMYND10, ZNF148, ZNF668

Link: https://www.disgenet.org/browser/0/1/0/C0796612
